retinitis pigmentosa 59
Homo sapiens, GenCC gene-disease validity submissions

Identifier: MONDO:0013468

Genes (1):
- DHDDS (dehydrodolichyl diphosphate synthase subunit): limited (autosomal recessive, Labcorp Genetics (formerly Invitae)) PMID:121402 PMID:21295282; definitive (autosomal recessive, G2P) PMID:21295282 PMID:21295283; strong (autosomal recessive, PanelApp Australia) PMID:21295283 PMID:24078709; definitive (autosomal recessive, Natera)
